GO term: general adaptation syndrome, behavioral process
Species: Homo sapiens
Database: Gene Ontology annotations
Description: The set of behavioral processes that occur as part of the general adaptation syndrome, the response of the body to a strong, stressful stimulus.
Identifier: GO:0051867
Synonyms: behavioral process during general adaptation syndrome; behavioral response during general adaptation syndrome; behavioural process during general adaptation syndrome; behavioural response during general adaptation syndrome; general adaptation syndrome, behavioral response; general adaptation syndrome, behavioural process
Parent terms: is a behavior; part of general adaptation syndrome
Aspect: biological process
Evidence codes: IEA electronic annotation; ISS sequence or structural similarity

Genes annotated directly (2):
- CRHR1 (corticotropin releasing hormone receptor 1): involved in, ISS
- PENK (proenkephalin): involved in, IEA
